Organism: Danio rerio
Source: Gene Ontology annotations
Aspect: biological process
Evidence codes: IMP mutant phenotype

Genes annotated directly (1):
- ache (acetylcholinesterase (Yt blood group)): acts upstream of or within, IMP PMID:16470869

GO term: response to amphetamine
Any process that results in a change in state or activity of a cell or an organism (in terms of movement, secretion, enzyme production, gene expression, etc.) as a result of an amphetamine stimulus. Amphetamines consist of a group of compounds related to alpha-methylphenethylamine.
Identifier: GO:0001975
Parent terms: is a response to amine
